GO term: CCR chemokine receptor binding
Species: Gallus gallus
Database: Gene Ontology annotations
Description: Binding to a CCR chemokine receptor.
Identifier: GO:0048020
Synonyms: beta chemokine receptor binding
Parent terms: is a chemokine receptor binding
Child terms with annotated genes: CCR2 chemokine receptor binding (1); CCR3 chemokine receptor binding (1); CCR5 chemokine receptor binding (1); CCR6 chemokine receptor binding (15)
Aspect: molecular function
Evidence codes: IBA biological aspect of ancestor

Genes annotated directly: enables, IBA (6):
CCL30B, CCL29, CCLL33, CCLI8, CX3CL1, CCL31

Further genes annotated to more specific terms (18):
AvBD1, AvBD10, AvBD11, AvBD13, AvBD14, AvBD3, AvBD4, AvBD5, AvBD6, AvBD7, AvBD8, AvBD9, CCL20, DEFB4A, MSMP, NARS, NES, P46157
